Organism: Arabidopsis thaliana
Source: Gene Ontology annotations
Aspect: cellular component
Evidence codes: IBA biological aspect of ancestor

Genes annotated directly (1):
- AT4G28820 (HIT-type Zinc finger family protein): part of, IBA

GO term: pre-snoRNP complex
A ribonucleoprotein complex that contains a precursor small nucleolar RNA (pre-snoRNA) and associated proteins, and forms during small nucleolar ribonucleoprotein complex (snoRNP) assembly. Pre-snoRNP complexes may contain proteins not found in the corresponding mature snoRNP complexes.
Identifier: GO:0070761
Synonyms: pre-small nucleolar ribonucleoprotein complex
Parent terms: is a ribonucleoprotein complex
